GO term: actin filament depolymerization
Species: Bos taurus
Database: Gene Ontology annotations
Description: Disassembly of actin filaments by the removal of actin monomers from a filament.
Identifier: GO:0030042
Synonyms: actin depolymerization
Parent terms: is a actin polymerization or depolymerization; is a protein depolymerization
Aspect: biological process
Evidence codes: IBA biological aspect of ancestor; IEA electronic annotation; ISS sequence or structural similarity

Genes annotated directly (10):
- CFL1 (cofilin 1): involved in, IEA; IBA
- CFL2 (cofilin 2): involved in, IEA; ISS; IBA
- DSTN (destrin, actin depolymerizing factor): involved in, IEA; IBA
- GSN (gelsolin): involved in, IEA
- MICAL1 (microtubule associated monooxygenase, calponin and LIM domain containing 1): involved in, ISS; IBA; IEA
- MICAL2 (microtubule associated monooxygenase, calponin and LIM domain containing 2): involved in, ISS; IBA; IEA
- MICAL3 (microtubule associated monooxygenase, calponin and LIM domain containing 3): involved in, ISS; IBA; IEA
- TWF1 (twinfilin actin binding protein 1): involved in, IBA
- VIL1 (villin 1): involved in, ISS
- WDR1 (WD repeat domain 1): involved in, IBA
